Organism: Homo sapiens
Source: Human Phenotype Ontology gene annotations
Further genes annotated only to more specific terms: 609

Genes with this phenotype in their diseases (72):
- AARS1 (alanyl-tRNA synthetase 1): Non-specific early-onset epileptic encephalopathy (ORPHA:442835, occasional)
- ACTL6B (actin like 6B): Non-specific early-onset epileptic encephalopathy (ORPHA:442835, occasional)
- AP3B2 (adaptor related protein complex 3 subunit beta 2): Non-specific early-onset epileptic encephalopathy (ORPHA:442835, occasional)
- ATP1A2 (ATPase Na+/K+ transporting subunit alpha 2): Non-specific early-onset epileptic encephalopathy (ORPHA:442835, occasional)
- ATP1A3 (ATPase Na+/K+ transporting subunit alpha 3): Non-specific early-onset epileptic encephalopathy (ORPHA:442835, occasional)
- ATP6V1A (ATPase H+ transporting V1 subunit A): Non-specific early-onset epileptic encephalopathy (ORPHA:442835, occasional)
- BORCS5 (BLOC-1 related complex subunit 5): Infantile osteopetrosis with neuroaxonal dysplasia (ORPHA:85179, frequent)
- C2CD3 (C2 domain containing 3 centriole elongation regulator): Orofaciodigital syndrome type 14 (ORPHA:434179, frequent)
- CACNA1A (calcium voltage-gated channel subunit alpha1 A): Non-specific early-onset epileptic encephalopathy (ORPHA:442835, occasional)
- CACNA1B (calcium voltage-gated channel subunit alpha1 B): Non-specific early-onset epileptic encephalopathy (ORPHA:442835, occasional)
- CACNA2D1 (calcium voltage-gated channel auxiliary subunit alpha2delta 1): Non-specific early-onset epileptic encephalopathy (ORPHA:442835, occasional)
- CDK19 (cyclin dependent kinase 19): Non-specific early-onset epileptic encephalopathy (ORPHA:442835, occasional)
- CELF2 (CUGBP Elav-like family member 2): Non-specific early-onset epileptic encephalopathy (ORPHA:442835, occasional)
- CLTC (clathrin heavy chain): Non-specific early-onset epileptic encephalopathy (ORPHA:442835, occasional)
- CNKSR2 (connector enhancer of kinase suppressor of Ras 2): Non-specific early-onset epileptic encephalopathy (ORPHA:442835, occasional)
- CYFIP2 (cytoplasmic FMR1 interacting protein 2): Non-specific early-onset epileptic encephalopathy (ORPHA:442835, occasional)
- DALRD3 (DALR anticodon binding domain containing 3): Non-specific early-onset epileptic encephalopathy (ORPHA:442835, occasional)
- DEPDC5 (DEP domain containing 5, GATOR1 subcomplex subunit): Non-specific early-onset epileptic encephalopathy (ORPHA:442835, occasional)
- DHDDS (dehydrodolichyl diphosphate synthase subunit): Non-specific early-onset epileptic encephalopathy (ORPHA:442835, occasional)
- DNM1 (dynamin 1): Non-specific early-onset epileptic encephalopathy (ORPHA:442835, occasional)
- EEF1A2 (eukaryotic translation elongation factor 1 alpha 2): Non-specific early-onset epileptic encephalopathy (ORPHA:442835, occasional)
- ERCC6 (ERCC excision repair 6, chromatin remodeling factor): Cockayne syndrome type 3 (ORPHA:90324, very frequent)
- ERCC8 (ERCC excision repair 8, CSA ubiquitin ligase complex subunit): Cockayne syndrome type 3 (ORPHA:90324, very frequent)
- FBXO28 (F-box protein 28): Non-specific early-onset epileptic encephalopathy (ORPHA:442835, occasional)
- FGF12 (fibroblast growth factor 12): Non-specific early-onset epileptic encephalopathy (ORPHA:442835, occasional)
- FOXG1 (forkhead box G1): Non-specific early-onset epileptic encephalopathy (ORPHA:442835, occasional)
- FZR1 (fizzy and cell division cycle 20 related 1): Non-specific early-onset epileptic encephalopathy (ORPHA:442835, occasional)
- GABBR2 (gamma-aminobutyric acid type B receptor subunit 2): Non-specific early-onset epileptic encephalopathy (ORPHA:442835, occasional)
- GABRA2 (gamma-aminobutyric acid type A receptor subunit alpha2): Non-specific early-onset epileptic encephalopathy (ORPHA:442835, occasional)
- GABRA5 (gamma-aminobutyric acid type A receptor subunit alpha5): Non-specific early-onset epileptic encephalopathy (ORPHA:442835, occasional)
- GABRB2 (gamma-aminobutyric acid type A receptor subunit beta2): Non-specific early-onset epileptic encephalopathy (ORPHA:442835, occasional)
- GABRG2 (gamma-aminobutyric acid type A receptor subunit gamma2): Non-specific early-onset epileptic encephalopathy (ORPHA:442835, occasional)
- GRIN2A (glutamate ionotropic receptor NMDA type subunit 2A): Early-onset epileptic encephalopathy and intellectual disability due to GRIN2A mutation (ORPHA:289266, occasional)
- GRIN2D (glutamate ionotropic receptor NMDA type subunit 2D): Non-specific early-onset epileptic encephalopathy (ORPHA:442835, occasional)
- HCN1 (hyperpolarization activated cyclic nucleotide gated potassium channel 1): Non-specific early-onset epileptic encephalopathy (ORPHA:442835, occasional)
- KCNA2 (potassium voltage-gated channel subfamily A member 2): Non-specific early-onset epileptic encephalopathy (ORPHA:442835, occasional)
- KCNB1 (potassium voltage-gated channel subfamily B member 1): Non-specific early-onset epileptic encephalopathy (ORPHA:442835, occasional)
- KCNC2 (potassium voltage-gated channel subfamily C member 2): Non-specific early-onset epileptic encephalopathy (ORPHA:442835, occasional)
- KCNH5 (potassium voltage-gated channel subfamily H member 5): Non-specific early-onset epileptic encephalopathy (ORPHA:442835, occasional)
- LAMB1 (laminin subunit beta 1): Cobblestone lissencephaly without muscular or ocular involvement (ORPHA:352682, frequent)
- MARS1 (methionyl-tRNA synthetase 1): Autosomal recessive spastic paraplegia type 70 (ORPHA:401835, frequent)
- MDGA2 (MAM domain containing glycosylphosphatidylinositol anchor 2): Non-specific early-onset epileptic encephalopathy (ORPHA:442835, occasional)
- MORC2 (MORC family CW-type zinc finger 2): Autosomal dominant Charcot-Marie-Tooth disease type 2Z (ORPHA:466768, occasional)
- NECAP1 (NECAP endocytosis associated 1): Non-specific early-onset epileptic encephalopathy (ORPHA:442835, occasional)
- NGLY1 (N-glycanase 1): Alacrimia-choreoathetosis-liver dysfunction syndrome (ORPHA:404454, frequent)
- NTRK2 (neurotrophic receptor tyrosine kinase 2): Non-specific early-onset epileptic encephalopathy (ORPHA:442835, occasional)
- NUS1 (NUS1 dehydrodolichyl diphosphate synthase subunit): Non-specific early-onset epileptic encephalopathy (ORPHA:442835, occasional)
- PACS2 (phosphofurin acidic cluster sorting protein 2): Non-specific early-onset epileptic encephalopathy (ORPHA:442835, occasional)
- PARS2 (prolyl-tRNA synthetase 2, mitochondrial): Non-specific early-onset epileptic encephalopathy (ORPHA:442835, occasional)
- PGAP1 (post-GPI attachment to proteins inositol deacylase 1): Autosomal recessive spastic paraplegia type 67 (ORPHA:401820, frequent)
- PLP1 (proteolipid protein 1): Pelizaeus-Merzbacher disease, connatal form (ORPHA:280210, very frequent)
- PPP3CA (protein phosphatase 3 catalytic subunit alpha): Non-specific early-onset epileptic encephalopathy (ORPHA:442835, occasional)
- RAB3GAP2 (RAB3 GTPase activating non-catalytic protein subunit 2): Autosomal recessive spastic paraplegia type 69 (ORPHA:401830, frequent)
- SCN1A (sodium voltage-gated channel alpha subunit 1): Non-specific early-onset epileptic encephalopathy (ORPHA:442835, occasional)
- SCN3A (sodium voltage-gated channel alpha subunit 3): Non-specific early-onset epileptic encephalopathy (ORPHA:442835, occasional)
- SCN8A (sodium voltage-gated channel alpha subunit 8): Non-specific early-onset epileptic encephalopathy (ORPHA:442835, occasional)
- SLC13A5 (solute carrier family 13 member 5): Non-specific early-onset epileptic encephalopathy (ORPHA:442835, occasional)
- SLC1A2 (solute carrier family 1 member 2): Non-specific early-onset epileptic encephalopathy (ORPHA:442835, occasional)
- SLC30A10 (solute carrier family 30 member 10): Cirrhosis-dystonia-polycythemia-hypermanganesemia syndrome (ORPHA:309854, frequent)
- SLC38A3 (solute carrier family 38 member 3): Non-specific early-onset epileptic encephalopathy (ORPHA:442835, occasional)
- SOX3 (SRY-box transcription factor 3): X-linked intellectual disability with isolated growth hormone deficiency (ORPHA:67045, occasional)
- SYNGAP1 (synaptic Ras GTPase activating protein 1): Non-specific early-onset epileptic encephalopathy (ORPHA:442835, occasional)
- SYNJ1 (synaptojanin 1): Non-specific early-onset epileptic encephalopathy (ORPHA:442835, occasional)
- SZT2 (SZT2 subunit of KICSTOR complex): Non-specific early-onset epileptic encephalopathy (ORPHA:442835, occasional)
- TFG (trafficking from ER to golgi regulator): Autosomal recessive spastic paraplegia type 57 (ORPHA:431329, very frequent)
- TMTC3 (transmembrane O-mannosyltransferase targeting cadherins 3): Cobblestone lissencephaly without muscular or ocular involvement (ORPHA:352682, frequent)
- TRAK1 (trafficking kinesin protein 1): Non-specific early-onset epileptic encephalopathy (ORPHA:442835, occasional)
- UBA5 (ubiquitin like modifier activating enzyme 5): Non-specific early-onset epileptic encephalopathy (ORPHA:442835, occasional)
- UFSP2 (UFM1 specific peptidase 2): Non-specific early-onset epileptic encephalopathy (ORPHA:442835, occasional)
- YWHAG (tyrosine 3-monooxygenase/tryptophan 5-monooxygenase activation protein gamma): Non-specific early-onset epileptic encephalopathy (ORPHA:442835, occasional)
- ZFR (zinc finger RNA binding protein): Autosomal recessive spastic paraplegia type 71 (ORPHA:401840, frequent)
- ZNF699 (zinc finger protein 699): DEGCAGS syndrome (OMIM:619488, 1/13)

Genes in whose patients this phenotype was looked for and not seen (1):
- ESAM : neurodevelopmental disorder with intracranial hemorrhage, seizures, and spasticity (OMIM:620371, 0/6)

Phenotype: Abnormal myelination
Any anomaly in the process by which myelin sheaths are formed and maintained around neurons.
Identifier: HP:0012447
Parent terms: is a Abnormal nervous system morphology
Child terms with annotated genes: Abnormal peripheral myelination (114); Demyelinating peripheral neuropathy (69); Mixed demyelinating and axonal polyneuropathy (19); Hypermyelinated retinal nerve fibers (3); Abnormal CNS myelination (464); Delayed myelination (316)
